regulation of CD8-positive, alpha-beta T cell activation
Gallus gallus, Gene Ontology annotations

Any process that modulates the frequency, rate or extent of CD8-positive, alpha-beta T cell activation.

Identifier: GO:2001185
Parent terms: is a regulation of alpha-beta T cell activation
Regulates: regulates CD8-positive, alpha-beta T cell activation
Child terms with annotated genes: regulation of CD8-positive, alpha-beta T cell differentiation (3); regulation of CD8-positive, alpha-beta T cell proliferation (3); negative regulation of CD8-positive, alpha-beta T cell activation (1); positive regulation of CD8-positive, alpha-beta T cell activation (3)
Aspect: biological process
Evidence codes: IEA electronic annotation

Genes annotated directly (1):
- CRTAM (cytotoxic and regulatory T-cell molecule): involved in, IEA

Further genes annotated to more specific terms (6):
- PTPN22 (protein tyrosine phosphatase non-receptor type 22)
- RUNX3 (runt related transcription factor 3)
- NCKAP1L (NCK associated protein 1 like)
- IRF1 (interferon regulatory factor 1)
- MAPK8IP1 (mitogen-activated protein kinase 8 interacting protein 1)
- ZBTB7B (zinc finger and BTB domain containing 7B)
